# PURA (purine rich element binding protein A)

Organism: Homo sapiens
Source: ChEA3 tissue library, liver
Content: genes co-expressed with the factor in samples of this tissue

Co-expressed genes (299):
USF3, MAP3K2, ZFHX4, NCOA2, AKAP9, PSD3, ITPR2, CLOCK, NFIA, ZBTB20, BRD10, FBXO15, A1CF, SORBS2, PIK3C2G, ABCA6, ELK4, LRP6, ZNF37A, WWP1, ARID4A, CCDC144A, NHLRC2, ANKHD1, SOX5,
CHD9, TSHZ2, MAGI3, EEA1, BDP1, NFIB, TSHZ1, BLTP3B, SHPRH, GPR155, PIK3R1, KLF12, LPP, CREBRF, SCAPER, AR, COBLL1, ITGA1, GOLGB1, CNOT6L, ANKRD26, ADAM32, TUT7, ATRX, LMBRD2,
SETD7, CNTLN, BLTP1, ZNF471, CYP46A1, FAM120C, RP11-536C10.3, SCAF11, FGD4, UBR3, SRD5A1, GCC2, BAZ2B, RC3H1, MAB21L3, FBXL4, ANKRD12, ATXN1, RAD50, CLN5, DIAPH2, ANKAR, ATXN7, SLC10A5, MPDZ,
MSH3, FCRL5, ZYG11B, PPIG, ZNF507, ASH1L, NDUFS1, RORA, HMCN1, INTU, KANSL1L, LIN7A, PHF3, ZBTB37, F8, STK3, PPP1R12B, MAST4, NCOR1, USP8, ZNF33A, F5, ZHX1, RP11-737O24.3, INSR,
IQGAP2, TFPI, PROX1, UHMK1, FHIP2A, VWA8, MYO1B, NR3C1, KANK1, ZBED6, TNRC6A, LDLRAD4, LEPR, ZNF148, SETBP1, CDC42BPA, PHC3, TENT4B, CYP3A5, PFN1P2, NBEAL1, CYP7B1, EHBP1, APOL6, ABCC9,
NOS1AP, NR3C2, MKRN5P, ITSN2, RNF180, ZBTB41, NF1, EFR3A, XRN1, NSRP1P1, MON2, BOD1L1, SLC30A10, EFHC1, ITSN1, RNF152, ZNF280D, CCDC125, VCPIP1, DCAF10, RP11-83A24.1, CPEB4, MPHOSPH8, RP11-403E24.1, ADRA1A,
FAM228B, RBBP6, MARF1, RAB11FIP1P1, PPP4R3B, ZKSCAN1, ASXL2, SIMC1, POTEC, AAK1, ACOX1, ARHGEF12, ZNF704, ABCB11, TIGD1, LONP2, SH3D19, PDLIM5, SLC1A2, SLC16A7, ERVW-1, FNIP2, PUM2, OXR1, HIPK2,
POLK, CCDC144BP, MAN1A2, PALM2AKAP2, HCFC2, ZNF782, RP11-959F10.6, DBT, NOTCH2NLA, ZNF252P, ZBTB10, PPARGC1A, NBPF19, LYST, TSHR, AFF4, SP100, B4GALNT2, PDE4DIP, NFAT5, SPG11, PDE3B, ZNF281, DPYD, CTD-2265D6.2,
LCLAT1, INO80D, NAPEPLD, SEC24B, C5orf24, MKLN1, MIA3, VPS13B, TRIM44, ABCA8, RSF1, TRIM4, CARF, DOP1A, CFAP69, LARP1B, ADAMTSL3, CH17-472G23.4, RMDN2, PCYOX1, RNF217, RP11-484L7.2, RP1-76C18.1, TMEM33, RALGAPA2,
TNRC6B, TTC7B, CDK14, POU5F2, SYNJ1, BRWD1, AASS, STOX2, LARP4, SORL1, OTUD4, NDST3, ONECUT2, NR5A2, CPS1, NFIC, EVI5, AKAP11, UBE3A, DST, PPARA, FNDC3A, XPNPEP3, PGM5P2, CCDC30,
RP11-749H20.3, SLC22A25, FMO5, ROCK2, BPNT2, CCDC91, NBPF14, PDE7B, ATOSA, ZBTB44, AC104651.3, DENND11, LPIN2, RICTOR, DICER1, BAAT, TBCK, CREBL2, MED13, SLC38A4, UBN2, MICU3, ATF7IP, TAB2, BMPR2,
RMDN1, DMXL1, GOLGA4, SLED1, RANBP3L, SLC41A2, YTHDC2, CPED1, FER, USP31, CFH, GPR75, ZC3H13, SERINC5, DENND5B, L3MBTL4, SMARCA2, TGOLN2, ARNT, ERC1, CWF19L2, PTAR1, SLC2A2, ZNF562
